Disease: Narcolepsy type 2
Species: Homo sapiens
Database: Orphanet rare diseases and associated genes
Description: A rare neurologic disease characterized by excessive daytime sleepiness associated with uncontrollable sleep urges and sometimes sleep paralysis, and hypnagogic/hypnopompic hallucinations.
Identifier: ORPHA:83465
Parent terms: is a Narcolepsy

Associated genes (4):
- HCRT (hypocretin neuropeptide precursor): candidate gene tested, (not yet assessed) PMID:10973318 PMID:23643651
- HLA-DQB1 (major histocompatibility complex, class II, DQ beta 1): major susceptibility factor, PMID:18706091 PMID:21345702
- HLA-DRB1 (major histocompatibility complex, class II, DR beta 1): major susceptibility factor, PMID:18706091 PMID:19410508
- ZNF365 (zinc finger protein 365): major susceptibility factor, PMID:24204295
